ECH1 (Homo sapiens): relations recorded in MSigDB transcription factor motif sets

ECH1 has its expression controlled by KLF12; SP1; YY1.